Compound: dorzolamide
Species: Homo sapiens
Database: Probes & Drugs

Targets (22):
- NCE103: biochemical pActivity 6.05
- MTCA2: biochemical pActivity 7.0
- AMPC: biochemical pActivity 5.25
- CA9 (carbonic anhydrase 9): biochemical pActivity 7.28; cellular pActivity 7.28
- CA14 (carbonic anhydrase 14): inhibitor; biochemical pActivity 7.82
- CYNT: biochemical pActivity 5.36
- CA1 (carbonic anhydrase 1): inhibitor; biochemical pActivity 4.3; cellular pActivity 5.77
- 1272966: biochemical pActivity 6.56
- MTCA1: biochemical pActivity 6.13
- CA: biochemical pActivity 7.74; cellular pActivity 7.74
- CA4 (carbonic anhydrase 4): inhibitor; biochemical pActivity 5.07
- AR (androgen receptor): biochemical pActivity 7.96; cellular pActivity 7.19
- CA12 (carbonic anhydrase 12): inhibitor; biochemical pActivity 8.46; cellular pActivity 8.46
- CA6 (carbonic anhydrase 6): biochemical pActivity 8.0
- CA13 (carbonic anhydrase 13): biochemical pActivity 7.75
- CA7 (carbonic anhydrase 7): inhibitor; biochemical pActivity 8.46
- CA3 (carbonic anhydrase 3): inhibitor; biochemical pActivity 5.1
- CA5A (carbonic anhydrase 5A): biochemical pActivity 7.38
- CA2 (carbonic anhydrase 2): inhibitor; biochemical pActivity 8.05; cellular pActivity 7.6; drug target
- CA5B (carbonic anhydrase 5B): biochemical pActivity 7.48
- CA15: biochemical pActivity 7.21
- CAN2: biochemical pActivity 5.08
